Organism: Homo sapiens
Source: Enrichr library Rummagene kinases
Set type: gene sets mined from supplementary tables of open-access papers
Resource: https://rummagene.com/

Genes (127):
ABCA4 ADAM9 ADIPOR1 AGBL5 AHR AIPL1 ARHGEF18 ARL2BP ARL3 ARL6 ATF6 BBS1 BBS2 BEST1 CABP4 CACNA2D4 CCT2 CDHR1 CEP290 CEP78 CERKL CFH CLCC1 CLRN1 CNGA1
CNGA3 CNGB1 CNGB3 CNNM4 CRB1 CRX CTNNA1 DHDDS DHX38 DRAM2 DTHD1 EFEMP1 ELOVL4 EMC1 FAM161A FSCN2 GDF6 GNAT1 GNAT2 GNB3 GPR179 GRK1 GRM6 GUCA1A GUCA1ANB-GUCA1A
GUCA1B GUCY2D HGSNAT HK1 HMCN1 IDH3B IFT140 IFT172 IFT38 IFT81 IMPDH1 IMPG1 IMPG2 IQCB1 KCNJ13 KCNV2 KIZ KLHL7 LCA5 LRAT MAK MERTK MFSD8 MVK NEK2
NEUROD1 NMNAT1 NR2E3 NRL OTX2 PDE6A PDE6B PDE6C PDE6G PDE6H PITPNM3 POC1B POMGNT1 PRCD PRDM13 PROM1 PRPF3 PRPF31 PRPF4 PRPF6 PRPF8 PRPH2 RAB28 RBP3 RD3
RDH12 RDH5 REEP6 RGR RHO RIMS1 RLBP1 ROM1 RP1 RP1L1 RPE65 RPGRIP1 SAG SEMA4A SLC24A1 SLC7A14 SNRNP200 SPATA7 SPP2 TOPORS TRNT1 TRPM1 TTC8 TTLL5 TULP1
UNC119 USH2A

Gene list: PMC8961674-Table2.XLSX-Genes-Genes HS MAP3K14
Study: PMC8961674
